Organism: Mus musculus
Source: Alliance of Genome Resources disease annotations
Evidence codes: IEA electronic annotation

Associated genes (1):
- Kcnk3 (potassium channel, subfamily K, member 3): implicated via orthology, IEA based on KCNK3 (Hsa)

Disease: developmental delay with sleep apnea
An autosomal dominant intellectual developmental disorder characterized by hypotonia, global developmental delay, central and/or obstructive sleep apnea, and feeding difficulties that has material basis in heterozygous mutation in the KCNK3 gene on chromosome 2p23.
Identifier: DOID:0070717
Synonyms: DDSA
Parent terms: is a autosomal dominant intellectual developmental disorder
